Transcription factor: NFKB1 (nuclear factor kappa B subunit 1)
Species: Homo sapiens
Database: ChEA3 tissue library, osteoblast
Content: genes co-expressed with the factor in samples of this tissue

Co-expressed genes (299):
NFKBIA, STAT5B, S1PR3, FOXF2, GLUL, SECTM1, ADCY3, C1QTNF1, ATXN7L2, IRAK3, MEIS1, STOM, HSD11B1, PISD, TCIM, SOD2, F10, ADAM33, RASL11A, CLIC6, RP11-78F17.3, SFRP1, CPXM2, HCG4P11, ACVRL1,
CFAP126, TMCO4, MAB21L1, SIM1, SAA2-SAA4, RIPOR3, TNFAIP2, SYPL2, C22orf15, TBX4, SOD3, TECPR2, PRICKLE3, ALDH1A1, MASP1, TWIST2, GRK5, S1PR2, RAB3D, TBX5, TLR2, PRRT1, OLFM4, FOXF1, IL15RA,
AP5B1, RBPMS, ISL2, ELL, SOCS1, RBMS1P1, ZC3H7B, YPEL4, CRABP1, ADM, NAMPTP1, CYP7B1, POM121L9P, CYP27A1, AC114755.3, ZNF519P3, CYP19A1, ZC3H12A, MGAT1, PGM5, LMTK3, EPHB6, EIF4BP2, CBX6, UNC93B1,
ADH1B, SALL1, OSR2, CDC42EP4, FAM167B, CLDN23, C1RL, BHLHE22, BRINP2, EEPD1, GJD3, C1R, CD7, CD79B, POR, CHRDL1, TRANK1, GPR153, OAF, CH25H, PTK2B, STAT5A, PDZK1IP1, C3, IL6R,
CHRM2, ZCCHC2, APOD, RGCC, APCDD1, FBLN2, ADHFE1, IRF2BPL, PLEKHA6, FBLN1, CEBPD, ADH1A, OTULINL, ZC3H3, SHC3, IRS2, TNFSF13B, ACKR4, NFATC4, TAPBP, IRX1, DAB1, MAP3K12, ECE1, IRX2-DT,
CSF1, CFB, LINC02572, RASL11B, GGT7, HLA-H, CLDN7, CEBPB, EDNRB, PBX1, GGTLC2, FRAT1, REXO1L2P, HOXC13, GPRC5B, SLC22A4, MBL3P, TBX3, MAML3, ZFP36L2, AC107983.4, ITPKC, NYNRIN, CXCL6, SLC26A6,
SNCAIP, SLC39A8, POU2AF3, MOB3C, FGF20, ZFP36, HOXD12, COL16A1, JAK3, LYPD3, CSF3, CTD-2545G14.7, ADGRD1, RP11-589F5.4, RP13-88F20.1, EIF4A2P3, SNX19P2, RASL12, PCDH8, MLLT6, FOXQ1, SLC10A6, WNT2, GRIN2D, HCG4P7,
MTMR9LP, POM121L7P, DPT, BTN3A1, CAPN3, TMEM140, CD248, GLDN, SAA4, CH17-478G19.2, ACVR1B, HLA-E, C1S, STAT6, RP11-574F21.3, SBNO2, ANO4, FAM43A, KCNJ8, RP3-509I19.1, PRIMA1, TBKBP1, DKK1, PIK3R1, LY75-CD302,
AC018738.2, PTCH1, DRAM1, RP11-824M15.3, BATF2, ARAP1, ITPKB, CPT1C, OR7D4, UBA7, CDC20P1, COLEC10, TNIP2, PDK4, NR1H3, CBLN3, LSS, WEE1, TTTY25P, CIMAP1B, RARRES1, TMT1A, PGM5P4, OR7E4P, LDB1,
FAM20C, OXT, CEMIP, CTDSP2, EEF1A1P10, LGALS9, ATP6V0CP3, SLC40A1, SHOX2, TLE1, ARHGAP20, SERINC2, PLB1, PRR5, CLU, POM121L3P, TDRD10, TRABD2A, RP11-100G15.7, CNNM1, RP11-111F16.2, COL7A1, MAOA, DENND2D, MSMP,
TCF21, SLC26A11, CD1D, TGM2, TLE1P1, ZBTB16, XXBAC-BPG246D15.9, PIM3, MOV10, PNPLA2, PSG9, HPSE2, SIX5, RGS2, ANKRD53, ASTN1, METTL25B, ACE, URGCP, WASHC2A, CH17-472G23.4, C10orf105, FBXO31, OSR1, CLDN11,
CBX7, RP11-44N12.4, GALT, OBSL1, ACBD4, SLC7A8, GLRXP3, DENND2B, KCNJ2, TMEM98, ZFP36L1, MBL1P, SMPDL3A, CCDC102A, RPL36A-HNRNPH2, TAP1, OSBPL5, IRF2, KCNIP2, CSDC2, POM121L1P, BMF, TPRA1, TGFBR3
